# TG(24:1(15Z)/18:4(6Z,9Z,12Z,15Z)/20:3n6)

Organism: Homo sapiens
Source: Harmonizome dataset HMDB Metabolites of Enzymes
Set type: metabolite
Association: protein-metabolite associations by manual literature curation
Measurement: association by literature curation

Genes (34):
- APOA5 (apolipoprotein A5)
- MOGAT3 (monoacylglycerol O-acyltransferase 3)
- CES1 (carboxylesterase 1)
- CPT1A (carnitine palmitoyltransferase 1A)
- PNLIPRP2 (pancreatic lipase related protein 2 (gene/pseudogene))
- CPT1B (carnitine palmitoyltransferase 1B)
- LIPA (lipase A, lysosomal acid type)
- APOC3 (apolipoprotein C3)
- MTTP (microsomal triglyceride transfer protein)
- APOE (apolipoprotein E)
- CEL (carboxyl ester lipase)
- CPT2 (carnitine palmitoyltransferase 2)
- MOGAT2 (monoacylglycerol O-acyltransferase 2)
- LIPG (lipase G, endothelial type)
- DGAT1 (diacylglycerol O-acyltransferase 1)
- CD36 (CD36 molecule (CD36 blood group))
- DGAT2 (diacylglycerol O-acyltransferase 2)
- LIPC (lipase C, hepatic type)
- CETP (cholesteryl ester transfer protein)
- MGLL (monoglyceride lipase)
- PNPLA3 (patatin like domain 3, 1-acylglycerol-3-phosphate O-acyltransferase)
- PNLIP (pancreatic lipase)
- LIPF (lipase F, gastric type)
- APOB (apolipoprotein B)
- APOA4 (apolipoprotein A4)
- LPL (lipoprotein lipase)
- LIPE (lipase E, hormone sensitive type)
- APOA1 (apolipoprotein A1)
- P4HB (prolyl 4-hydroxylase subunit beta)
- PLB1 (phospholipase B1)
- PNLIPRP1 (pancreatic lipase related protein 1)
- SLC27A1 (solute carrier family 27 member 1)
- MOGAT1 (monoacylglycerol O-acyltransferase 1)
- PNPLA4 (patatin like domain 4, phospholipase and triacylglycerol lipase)

Link: http://www.hmdb.ca/metabolites/HMDB52305
